# pyridoxamine phosphate oxidase activity

Organism: Canis lupus familiaris
Source: Gene Ontology annotations
Aspect: molecular function
Evidence codes: IEA electronic annotation

Catalysis of the reaction: pyridoxamine 5'-phosphate + H2O + O2 = pyridoxal 5'-phosphate + NH4+ + H2O2. This activity can also oxidize pyridoxine 5'-phosphate to pyridoxal 5'-phosphate + H2O2.

Genes annotated directly (1):
- PNPO (pyridoxamine 5'-phosphate oxidase): enables, IEA

Identifier: GO:0004733
Parent terms: is a oxidoreductase activity, acting on the CH-NH2 group of donors, oxygen as acceptor
